Transcription factor: ZNF600 (zinc finger protein 600)
Species: Homo sapiens
Database: ChEA3 tissue library, circulatory
Content: genes co-expressed with the factor in samples of this tissue

Co-expressed genes (300):
BATF3, GMPSP1, MREG, NANOGNBP3, TRAPPC2B, RP11-266L9.1, KRT10, RPS14P8, CBLN1, CRIP1, CXCR3, CFHR1, ITGB7, RPP21, BTG3, NOP58, NIFKP8, MED10, SGPP2, EOMES, RPL36AL, ALOX5AP, CHMP4A, CCRL2, HLA-DRB3,
TRGC2, PLEK, CCL20, MED15P9, APOC1P1, ELOVL7, FTLP15, ZFAND2A, CXCL3, ZBTB2, EMG1, TNFSF8, MATK, ASTE1, CD40LG, TRAC, AKR1D1, GTF2IRD1P1, PLAUR, HLA-DRB5, TXNP1, NCBP2AS2, APOC2, FGR, HLA-DRB1,
ETV3L, COXFA4L3, CXCL2, AC009302.2, RP11-23J18.1, OSER1, LGALS2, RPL3P4, AMZ2P1, RP11-134F2.7, HCAR3, IL18, TRIM36, LEKR1, RP11-58A11.2, TIGIT, AP000687.1, APOBEC3H, ADCYAP1, MRNIP, FTLP8, ZNF177, RABIF, TM4SF19, TRBC1,
APOC4-APOC2, AKR7L, GLA, BEND2, RP11-606M12.1, HSPE1P5, RPS23P8, NAMPTP1, ELOC, IL2RB, RP11-848P1.9, IFNG, DUSP2, RP11-34P1.2, CWC25, CCDC174, CCL3L3, MCOLN2, TDP2, AFG3L1P, AK6, MRPL32, CMC1, CCDC28A, RP11-419L20.2,
SCNM1, TUBB3P1, ERVK3-1, NDUFA12, H3-3B, TMEM176B, MTND1P23, CH17-472G23.2, EDARADD, CTB-63M22.1, SERTAD1, SPNS3, PRF1, TIMM8BP2, CST7, TAGAP, CCL4, SELENOK, CCL3, FTLP14, KRT17, DNAJB6, ARHGAP45, HLA-DRB8, RPS27P27,
BIRC3, PSME2, ZRSR2, CCR5, TMEM126A, PTENP1, PDCD10, TRAT1, ZCCHC10, RP5-1056L3.3, GLRX2, NGDN, KMO, ING2, MTCO1P40, CHURC1-FNTB, MAP1LC3B2, EID3, ATP5F1EP2, SLAMF7, IL1RN, HLA-DRA, KBTBD8, ST14, PGA3,
TRAJ22, CXCL8, RP11-157G21.2, CH17-8C20.5, IL2RG, PIK3R5, ATP6V1G1, AQP9, RP11-183C12.1, MT1P3, CCR7, RP11-75L1.2, MISFA, PRG2, RPF1, SEPTIN7P9, NDUFB2, EED, TRGC1, IGHVII-30-43, IMMP2L, GCHFR, JAKMIP2, AL691477.1, RBM48,
PRKCQ, GPR171, RP11-631M6.2, BCL2A1, ATF3, RP11-166B2.1, G0S2, C2orf76, LY86, FTH1P11, SLIRP, MTCO2P22, KLF10, SH2D1A, HCST, NDUFB6, CDH18, CCDC152, IRF8, COX6A1, STX11, CCDC198, ATP5PF, HLA-DRB2, GPR84,
RP11-566K19.12, TBX21, BRIX1, MRPL57, NINJ1, CD52, RP11-569A2.2, DNAJC5B, HCAR2, UBBP1, RP4-570O12.2, RPA3, FTH1P10, CPVL, TYROBP, CHMP4C, SLC25A33, SYF2, HNRNPA1P40, SLAMF1, MRPS18C, RP11-331G2.6, POLR1H, UBBP3, NLRP3,
IRF5, PMAIP1, TSLIG1, BICDL1, ATP6V0B, FAAHP1, GZMH, NOL7, TMEM52B, ANKRD49, FOSB, ZNF57, COX17P1, HLA-DRB6, CA2, SULT2B1, PSTK, ATP6V1F, RP11-402J7.2, DNAJC8, CYRIB, EZR, LTA, POLR1C, FAM133DP,
RPL29P25, TMEM70, CD8A, CDH16, TRGV10, MTERF3, CEP164P1, CDHR1, BCRP3, EIF1, KRT8P49, TBX19, CES1P2, MTHFS, FTLP5, FTH1P4, C2orf15, ZNF567, FAM153A, IMMP1L, MT1F, HMGB1P3, ATP5MG, AC092933.4, LCK,
MAP4K1, RP11-708L7.7, RP4-612C19.1, EIF1B, AC007881.4, PDCD5, LSM3P3, HSPE1P7, DNAJC2, NR4A2, ICAM4, TNF, UBE2D1, ELOCP18, CDKN2D, ATP5MK, ERICH1, NMB, BUD23, CTD-2027G2.1, SMIM26, RP11-692N5.2, WHRN, RP3-468K18.5, PLBD1
